Gene list: madcam1
Species: Homo sapiens
Database: Harmonizome dataset GeneRIF Biological Term Annotations
Description: mucosal vascular addressin cell adhesion molecule 1. The protein encoded by this gene is an endothelial cell adhesion molecule that interacts preferentially with the leukocyte beta7 integrin LPAM-1 (alpha4beta7), L-selectin, and VLA-4 (alpha4beta1) on myeloid cells to direct leukocytes into mucosal and inflamed tissues. It is a member of the immunoglobulin family and is similar to ICAM1 and VCAM1. At least seven alternatively spliced transcripts encoding different protein isoforms have been found for this gene, but the full-length nature of some variants has not been determined. [provided by RefSeq, Jul 2008] (NCBI Entrez Gene Database, 8174)
Set type: biological term
Association: gene-biological term associations from literature-supported statements describing functions of genes
Measurement: association by literature curation

Genes (3):
ITGA4 ITGB7 MADCAM1
